Organism: Homo sapiens
Source: Rat Genome Database Pathway Ontology annotations
Evidence codes: TAS traceable author statement

Genes annotated directly (33):
- ACTB (actin beta): TAS PMID:21502417
- ACTL6A (actin like 6A): TAS PMID:21502417
- ACTR5 (actin related protein 5): TAS PMID:21502417
- ACTR6 (actin related protein 6): TAS PMID:21502417
- ACTR8 (actin related protein 8): TAS PMID:21502417
- BRD8 (bromodomain containing 8): TAS PMID:21502417
- DMAP1 (DNA methyltransferase 1 associated protein 1): TAS PMID:21502417
- EP400 (E1A binding protein p400): TAS PMID:21502417
- EPC1 (enhancer of polycomb 1): TAS PMID:21502417
- EPC2 (enhancer of polycomb 2): TAS PMID:21502417
- ING3 (inhibitor of growth family member 3): TAS PMID:21502417
- INO80 (INO80 complex ATPase subunit): TAS PMID:21502417
- INO80B (INO80 complex subunit B): TAS PMID:21502417
- INO80C (INO80 complex subunit C): TAS PMID:21502417
- INO80D (INO80 complex subunit D): TAS PMID:21502417
- INO80E (INO80 complex subunit E): TAS PMID:21502417
- KAT5 (lysine acetyltransferase 5): TAS PMID:21502417
- MCRS1 (microspherule protein 1): TAS PMID:21502417
- MEAF6 (MYST/Esa1 associated factor 6): TAS PMID:21502417
- MORF4L1 (mortality factor 4 like 1): TAS PMID:21502417
- MORF4L2 (mortality factor 4 like 2): TAS PMID:21502417
- MRGBP (MRG domain binding protein): TAS PMID:21502417
- NFRKB (nuclear factor related to kappaB binding protein): TAS PMID:21502417
- RUVBL1 (RuvB like AAA ATPase 1): TAS PMID:21502417
- RUVBL2 (RuvB like AAA ATPase 2): TAS PMID:21502417
- SRCAP (Snf2 related CREBBP activator protein): TAS PMID:21502417
- TFPT (TCF3 fusion partner): TAS PMID:21502417
- TRRAP (transformation/transcription domain associated protein): TAS PMID:21502417
- UCHL5 (ubiquitin C-terminal hydrolase L5): TAS PMID:21502417
- VPS72 (vacuolar protein sorting 72 homolog): TAS PMID:21502417
- YEATS4 (YEATS domain containing 4): TAS PMID:21502417
- YY1 (YY1 transcription factor): TAS PMID:21502417
- ZNHIT1 (zinc finger HIT-type containing 1): TAS PMID:21502417

Pathway: INO80 family mediated chromatin remodeling pathway
The INO80 (inositol requiring 80) family of remodelers has been initially purified from Saccharomyces cerevisiae. It promotes transcriptional activation and DNA repair.
Identifier: PW:0001408
Parent terms: is a chromatin remodeling pathway
